# Leukocyte, Bone marrow, Melanoma

Organism: Mus musculus
Source: CellMarker 2.0
Tissue: Bone marrow
Condition: Melanoma

Marker genes (1):
- Ptprc (protein tyrosine phosphatase receptor type C): experiment (PMID 30721153)

Cell Ontology: CL:0000738
Papers: MicroRNA-155 coordinates the immunological landscape within murine melanoma and correlates with immunity in human cancers. JCI insight 2019 (PMID 30721153)
